Gene list: apoptotic cell clearance (GO:0043277)
Species: Caenorhabditis elegans
Database: WormEnrichr library GO Biological Process AutoRIF Predicted zscore
Set type: genes predicted for the term from their co-expression with genes already linked to it

Genes (200):
lin-59, lron-11, dsh-1, toca-1, cst-1, skr-19, ncx-3, aat-3, M02E1.1, F52G3.1, jac-1, nhr-46, din-1, unc-40, chd-3, ceh-58, rin-1, pxd-1, arrd-4, kal-1, unc-5, W03G11.4, dpy-27, fzr-1, atf-6,
nosr-1, Y43F8C.3, pmk-3, zfp-1, egl-27, cnt-2, bet-1, cbp-1, plx-2, F54C8.6, set-16, chd-7, M01B2.10, gex-2, wnk-1, unc-73, daf-1, ttyh-1, eya-1, unc-16, F40B5.2, myrf-2, rho-1, C33A11.2, syd-2,
tam-1, cls-3, cyk-1, sax-3, afd-1, rig-4, ced-11, toe-4, T09B4.5, zag-1, nhr-25, gpb-1, K01A2.3, scd-1, ceh-6, ebax-1, daf-19, kpc-1, csk-1, unc-34, spk-1, C05E11.3, baz-2, gei-8, fbxc-40,
C16H3.3, tres-1, rig-1, miz-1, grk-1, sek-1, pqn-41, nlr-1, gei-4, syd-9, lst-6, sdn-1, ztf-6, efn-4, cdc-25.2, sam-10, apb-1, hmp-1, ceh-20, F26F12.3, nsy-1, unc-33, sto-1, lrp-2, ddr-1,
ain-2, snx-27, mig-10, ten-1, grdn-1, gid-2, lgl-1, ogt-1, mab-20, vab-3, epn-1, cam-1, K09F5.6, mig-38, vav-1, ncam-1, cdc-14, fbxc-51, T26C12.3, atf-7, vab-1, fmil-1, wdfy-3, sor-1, lrch-1,
klc-2, cey-1, dlg-1, pkn-1, hmr-1, nhr-20, set-19, dip-2, sup-26, F53A2.9, R04E5.8, F14B4.1, rsf-1, jmjd-3.1, let-60, F53B3.5, flcn-1, pis-1, let-526, F57G12.1, B0228.6, coh-1, nhr-4, spc-1, skr-21,
nhl-3, dpy-22, rpm-1, mbk-2, dgn-1, mtm-5, K10C3.4, ddr-2, sqst-1, igcm-3, unc-70, hbl-1, osg-1, atg-2, epg-7, F07C6.4, cdh-4, dpy-21, unc-84, lat-1, sma-1, sup-37, crb-1, F46H5.4, unc-44,
ptp-3, src-1, syg-1, F20C5.6, T28B8.1, ldb-1, lin-17, C06B8.7, ZC443.3, magi-1, sma-9, daf-3, mel-11, pqn-53, epc-1, F33G12.6, madd-2, pha-4, Y39G10AR.11, F33E2.5, plx-1, tol-1, mig-13, gogo-1, hpk-1
